GO Biological Process Annotations 2023
Organism: Homo sapiens
Source: Harmonizome
curated annotations of genes with biological processes

AP3B2, AP3D1, AP3M2, AP3S1, AP3S2 (synaptic vesicle coating)
ANXA6, NPPC (growth plate cartilage development; The process whose specific outcome is the progression of the cartilage that will provide a scaffold for mineralization of endochondral bones as they elongate or grow. (Gene Ontology, GO_0003417))
SCNN1A, SCNN1B, SCNN1D, SCNN1G (response to aldosterone)
ENTPD4, NUDT18 (GDP catabolic process; The chemical reactions and pathways resulting in the breakdown of GDP, guanosine 5'-diphosphate. (Gene Ontology, GO_0046712))
CDYL (negative regulation of peptidyl-lysine crotonylation)
IL4, JAK2, PIBF1, PRLR, PTK2B (activation of Janus kinase activity; The process of introducing a phosphate group to a tyrosine residue of a JAK (Janus Activated Kinase) protein, thereby activating it. (Gene Ontology, GO_0042976))
CDA, TK1, UCKL1 (pyrimidine-containing compound salvage; Any process that generates a pyrimidine-containing compound, any nucleobase, nucleoside, nucleotide or nucleic acid that contains a pyrimidine base, from derivatives of them without de novo synthesis. (Gene Ontology, GO_0008655))
SLC43A1, SLC43A2 (regulation of leucine import)
YARS2 (mitochondrial tyrosyl-tRNA aminoacylation; The process of coupling threonine to tyrosyl-tRNA in a mitochondrion, catalyzed by tyrosyl-tRNA synthetase. In tRNA aminoacylation, the amino acid is first activated by linkage to AMP and then transferred to either the 2'- or the 3'-hydroxyl group of the 3'-adenosine residue of the tRNA. (Gene Ontology, GO_0070184))
BCO2 (xanthophyll catabolic process)
FXN (regulation of ferrochelatase activity; Any process that modulates the frequency, rate or extent of ferrochelatase activity; catalysis of the reaction: protoporphyrin + Fe2+ = protoheme + 2 H+. (Gene Ontology, GO_0010722))
CLN3, SLC7A7 (regulation of arginine metabolic process; Any process that modulates the frequency, rate or extent of the chemical reactions and pathways involving arginine, 2-amino-5-(carbamimidamido)pentanoic acid. (Gene Ontology, GO_0000821))
BMP10, DIPK2A, NDRG4, TGFB2, TGFBR3 (striated muscle cell proliferation; The multiplication or reproduction of striated muscle cells, resulting in the expansion of a cell population. Striated muscles contain fibers that are divided by transverse bands into striations, and cardiac and skeletal muscle are types of striated muscle. (Gene Ontology, GO_0014855))
CD34, PDGFRB (metanephric glomerular mesangium development)
PLPP6 (farnesyl diphosphate catabolic process)
DPH3, ELP1, ELP3 (tRNA wobble base 5-methoxycarbonylmethyl-2-thiouridinylation)
NT5C1A, NUDT15, NUDT16, NUDT18, PNP, SAMHD1 (purine deoxyribonucleotide catabolic process; The chemical reactions and pathways resulting in the breakdown of purine deoxyribonucleotide, a compound consisting of deoxyribonucleoside (a purine base linked to a deoxyribose sugar) esterified with a phosphate group at either the 3' or 5'-hydroxyl group of the sugar. (Gene Ontology, GO_0009155))
CTSG (biofilm matrix disassembly)
PIP4K2A, PIP4K2B, PIP4K2C (1-phosphatidyl-1D-myo-inositol 4,5-bisphosphate metabolic process)
NRG1, TMBIM1 (positive regulation of blood vessel remodeling; Any process that activates or increases the frequency, rate or extent of blood vessel remodeling. (Gene Ontology, GO_2000504))
ALOX15, CD160, SAMSN1, TNFRSF14, TRIM27 (negative regulation of adaptive immune response; Any process that stops, prevents, or reduces the frequency, rate, or extent of an adaptive immune response. (Gene Ontology, GO_0002820))
SLC26A1, SLC26A6, SLC26A7, SLC26A8 (oxalate transport; The directed movement of oxalate into, out of or within a cell, or between cells, by means of some agent such as a transporter or pore. Oxalate, or ethanedioic acid, occurs in many plants and is highly toxic to animals. (Gene Ontology, GO_0019532))
CMPK2, DTYMK (dUDP metabolic process; The chemical reactions and pathways involving dUDP, deoxyuridine (5'-)diphosphate. (Gene Ontology, GO_0046077))
NT5C1A, NT5C2, PNP, SORD (allantoin metabolic process; The chemical reactions and pathways involving allantoin, (2,5-dioxo-4-imidazolidinyl)urea, an intermediate or end product of purine catabolism. (Gene Ontology, GO_0000255))
BCL2, FZD9, IFI6, SRC (negative regulation of mitochondrial depolarization; Any process that stops, prevents, or reduces the frequency, rate or extent of the change in the membrane potential of the mitochondria from negative to positive. (Gene Ontology, GO_0051902))
NES (regulation of intermediate filament depolymerization; Any process that modulates the frequency, rate or extent of the disassembly of intermediate filaments by the removal of monomers from a filament. (Gene Ontology, GO_0030842))
CPAP (astral microtubule nucleation)
ACER3 (phytosphingosine biosynthetic process; The chemical reactions and pathways resulting in the formation of phytosphingosine, (2S,3S,4R)-2-aminooctadecane-1,3,4-triol. (Gene Ontology, GO_0071602))
KLHDC8B (nuclear division; The division of a cell nucleus into two nuclei, with DNA and other nuclear contents distributed between the daughter nuclei. (Gene Ontology, GO_0000280))
FBP1, KHSRP (sucrose biosynthetic process)
